dentin dysplasia type IC
Homo sapiens, Alliance of Genome Resources disease annotations

A dentin dysplasia characterized by tooth crowns that are normal in morphology, form, and color and roots that are short, blunt, and malformed, resulting in severe tooth hypermobility starting in late childhood followed by spontaneous tooth loss around 20 years of age, that has material basis in heterozygous mutation in the SSUH2 gene on chromosome 3p25.

Identifier: DOID:0070706
Synonyms: DENTIN DYSPLASIA, TYPE IC
Parent terms: is a autosomal dominant disease; is a dentin dysplasia
Evidence codes: IAGP association of genotype and phenotype

Associated genes (1):
- SSUH2 (ssu-2 homolog): implicated, IAGP
